Organism: Rattus norvegicus
Source: Alliance of Genome Resources disease annotations
Evidence codes: IEA electronic annotation

Associated genes (1):
- Cox8a (cytochrome c oxidase subunit 8A): implicated via orthology, IEA based on COX8A (Hsa)

Disease: mitochondrial complex IV deficiency nuclear type 15
A COX deficiency, benign infantile mitochondrial myopathy that has material basis in homozygous mutation in the COX8A gene on chromosome 11q13.1.
Identifier: DOID:0070500
Synonyms: COX8A-RELATED CONDITION; MC4DN15; MCDN15
Parent terms: is a autosomal recessive disease; is a COX deficiency, benign infantile mitochondrial myopathy
